Organism: Homo sapiens
Source: Enrichr library UK Biobank GWAS v1
Set type: genes mapped to variants associated with a trait
Resource: https://www.ukbiobank.ac.uk/tag/gwas/

Genes (32):
ACTRT1, AGO2, AHRR, ARHGEF28, BAG5, BTN2A1, CCNH, CLRN2, CTBP2, CYP1A2, GRM3, H2BC11, HLA-DQA1, KALRN, KLF7, MUC22, OR2J1, PAFAH1B1, PHLDB1, PKN2, PRRC2A, PTMS, RPP21, SCAND3, SLC22A7,
SLC26A5, STH, TYR, ZFP57, ZNF165, ZNF184, ZNF318

Set: Hearing difficulty/problems with background noise 2257
